microRNA: mmu-miR-6998-3p
Species: Mus musculus
Database: DIANA-TarBase v9

Targets supported by HITS-CLIP (1):
- Thoc1 (THO complex 1)
